PMC9722939-41467 2022 34460 MOESM12 ESM.xlsx-fig 5B 5C 5f-TFE3 Partner TFE3
Homo sapiens, Enrichr library Rummagene transcription factors

Study: PMC9722939
Set type: gene sets mined from supplementary tables of open-access papers
Resource: https://rummagene.com/

Genes (16):
- VCP (valosin containing protein)
- U2AF2 (U2 small nuclear RNA auxiliary factor 2)
- ACTB (actin beta)
- SFPQ (splicing factor proline and glutamine rich)
- EWSR1 (EWS RNA binding protein 1)
- LUC7L3 (LUC7 like 3 pre-mRNA splicing factor)
- MED15 (mediator complex subunit 15)
- RBM10 (RNA binding motif protein 10)
- PRCC (proline rich mitotic checkpoint control factor)
- ASPSCR1 (ASPSCR1 tether for SLC2A4, UBX domain containing)
- PARP14 (poly(ADP-ribose) polymerase family member 14)
- KHSRP (KH-type splicing regulatory protein)
- MATR3 (matrin 3)
- NONO (non-POU domain containing octamer binding)
- CLTC (clathrin heavy chain)
- EIF4A2 (eukaryotic translation initiation factor 4A2)
